PRDX3
Homo sapiens, miEAA, NPInter precursor

microRNAs (4):
hsa-mir-320a hsa-mir-6838 hsa-mir-6807 hsa-mir-216b
